Organism: Homo sapiens
Source: Harmonizome dataset GWASdb SNP-Disease Associations
Set type: disease
Association: gene-disease associations by manual GWAS curation
Measurement: genetic association by data aggregation from genome-wide association and other genetic association studies

Genes (10):
TLL1, CYRIB, GABBR2, ZMAT3, SLC4A5, NDRG1, LARGE1, PRKCA, GRID1, LSMEM1

Gene list: post-traumatic stress disorder
An anxiety disorder which results from a traumatic experience that results in psychological trauma. (Human Disease Ontology, DOID_2055)
Link: http://jjwanglab.org/gwasdb/gwasdb2/gwasdb2/go_trait/DOID:2055
